Organism: Homo sapiens
Source: Harmonizome dataset HMDB Metabolites of Enzymes
Set type: metabolite
Association: protein-metabolite associations by manual literature curation
Measurement: association by literature curation

Genes (34):
- APOE (apolipoprotein E)
- PNLIP (pancreatic lipase)
- CETP (cholesteryl ester transfer protein)
- CPT2 (carnitine palmitoyltransferase 2)
- CD36 (CD36 molecule (CD36 blood group))
- CPT1B (carnitine palmitoyltransferase 1B)
- SLC27A1 (solute carrier family 27 member 1)
- MTTP (microsomal triglyceride transfer protein)
- MGLL (monoglyceride lipase)
- APOA4 (apolipoprotein A4)
- PLB1 (phospholipase B1)
- LIPF (lipase F, gastric type)
- LPL (lipoprotein lipase)
- PNLIPRP2 (pancreatic lipase related protein 2 (gene/pseudogene))
- PNPLA3 (patatin like domain 3, 1-acylglycerol-3-phosphate O-acyltransferase)
- DGAT2 (diacylglycerol O-acyltransferase 2)
- MOGAT3 (monoacylglycerol O-acyltransferase 3)
- DGAT1 (diacylglycerol O-acyltransferase 1)
- LIPG (lipase G, endothelial type)
- APOB (apolipoprotein B)
- APOA1 (apolipoprotein A1)
- APOA5 (apolipoprotein A5)
- LIPE (lipase E, hormone sensitive type)
- CPT1A (carnitine palmitoyltransferase 1A)
- CES1 (carboxylesterase 1)
- PNPLA4 (patatin like domain 4, phospholipase and triacylglycerol lipase)
- MOGAT2 (monoacylglycerol O-acyltransferase 2)
- CEL (carboxyl ester lipase)
- APOC3 (apolipoprotein C3)
- MOGAT1 (monoacylglycerol O-acyltransferase 1)
- PNLIPRP1 (pancreatic lipase related protein 1)
- LIPC (lipase C, hepatic type)
- LIPA (lipase A, lysosomal acid type)
- P4HB (prolyl 4-hydroxylase subunit beta)

Set: TG(20:3(5Z,8Z,11Z)/22:2(13Z,16Z)/22:2(13Z,16Z))
Link: http://www.hmdb.ca/metabolites/HMDB51237
